Organism: Bradyrhizobium diazoefficiens USDA 110
Source: iModulonDB, dataset modulome
Method: independent component analysis of an RNA expression compendium
Expression variance explained: 0.39%

Member genes:
- bll7641
- bll6389
- blr6786
- bll2291
- bsl5453
- bll4270
- blr3870
- bll5012
- bsr8047
- bll6027
- blr0340
- blr8186
- bsr1622
- bll4620
- bll7772
- bll5007
- bsr0027
- blr1782
- bsr4529
- bsl4647
- blr6001
- bsl5321
- blr3865
- bll5983
- blr1615
- bll2296
- blr2136
- blr4053
- bll5978
- bll1270
- bll5980
- blr7502
- bll2138
- blr4094
- bll8093
- bll6303
- blr6348
- blr5450
- bsr2892
- blr8010
- bll6360
- bsl2086
- bsl7397
- bll5193
- blr5989
- blr0868
- bll6375
- bll0203
- bsl0879
- bll6415
- bll8091
- bll0880
- bll3690
- bll5008
- blr2893
- bll5184
- blr3168
- blr8015
- bll1272
- bll5924
- bll3891
- bsr8030
- blr7501
- bll8056
- blr1263
- bsl8075
- blr3496
- blr8066
- blr5698
- bll5176
- bsl8253
- bll0826
- blr2891
- bsr7720
- bll2420
- bsr3718
- blr2082
- bsl7691
- bll5185
- bsr4097
- blr7556
- blr8301
- blr7589

iModulon: Unchar-14 iModulon
Regulator: Unchar
Function: Unknown
Category: Uncharacterized
